# XRCC3 (X-ray repair cross complementing 3)

Organism: Homo sapiens
Source: ChIP-Atlas target genes
Method: ChIP-seq peaks within 1 kb of the transcription start site, averaged over public experiments; at most 1,000 genes are listed

Genes ranked by mean peak score (412):
GBA1, PAXBP1, PPIG, NUP214, PRAME, POLR2J3, RABGAP1, GAGE2C, GAGE2B, GAGE2A, ZNF623, SNIP1, MAPK1, LUC7L2, FMC1-LUC7L2, RBBP5, PPIL2, P2RX6, UBE2L3, MED15, LZTR1, THAP7, SDF2L1, ZNF562, ZNF74,
S100A13, GP1BB, CHTOP, ITGB3BP, EFCAB7, GNB2, CASC3, BRWD1, MRPL40, HIRA, TMEM191B, ZNF593, C1orf232, ATP1A1, RTL10, GNB1L, PHF19, SETDB1, SSBP1, CZIB, TOP3B, POP7, KPTN, SPATC1L, HNRNPH1,
HES4, ALKBH3, ATXN7L2, YPEL3, IPO13, EXD1, CHP1, NUAK2, DISP3, ADARB1, CCT2, ZCCHC24, SEPTIN5, GTF2H2C_2, GTF2H2C, TRMT2A, RANBP1, NBPF1, LEO1, UFD1, TNPO3, TMEM41A, HDAC4, CDC45, AURKAIP1,
NDUFS7, TRUB2, RITA1, DDX54, COQ4, SLX1B, SLX1A, BOLA2B, BOLA2, YJU2B, ATG101, IFT56, GABPB2, TARBP2, PSMC5, FTSJ3, CHFR, ZNF274, MOB3A, IZUMO4, CLPB, ZNF140, SNRPC, LOC389831, DMAP1,
TOMM40, MOB1B, ZNF165, POLE4, CLTCL1, ATL3, ZNF426, STX18, DCAF10, THUMPD3, SLC25A12, PGBD2, TMED1, PAF1, ABCA3, PEF1, H1-4, COL6A1, KAT5, IFNAR1, SLC35H1, MVK, CCDC59, SFSWAP, RBM28,
CDC5L, RIMOC1, UBE3B, PNPLA6, KLHL20, GTF2H4, BOLA2-SMG1P6, WDR4, SELENOH, COX16, ATP8A1, TMEM248, THOC3, STAT6, MAN2C1, H3C2, SAR1B, FBXL13, DHX40, ZNG1E, ZNG1C, ARPC3, ARMC10, MKNK1, SLX9,
DSTYK, DHX9, CCZ1B, ZNF250, ZNF24, TMEM242, MRPS15, GHITM, ZNF391, NR1H3, CUL5, ACP2, VWA7, LPCAT4, HIC2, ARCN1, UBLCP1, LAMP1, DUS3L, NOL7, KLHL12, GNAZ, ZNF786, ZDHHC7, YPEL1,
TRIP4, GPN2, CBX1, ARFGEF2, UBE2Q1, RPL5, C19orf53, ZNF484, RINT1, RCCD1, NSUN4, MCOLN1, EGR1, AP1M1, WDR36, TPK1, MICU1, METTL2B, HUS1, FAM3C, COA6, RRP12, MRPL45, H4C11, FANCD2,
CBLL1, C3orf86P, VTA1, SAYSD1, PSMC3, PRDX1, NMBR, IMPA1, PRELID3B, GSTA4, AIP, WDR74, TCAF2, PPIH, NOTCH2NLA, BAG6, SNAP29, PI4KA, OR4F4, MTR, ATP5MC2, WASHC2C, RRP1, MRPL39, CRKL,
TCAIM, SRSF10, ZCCHC7, TTC39A, TPRKB, TM9SF1, EIF2D, DGCR8, ZNF280A, TMEM101, RAB36, DGCR6L, CDK11A, AGK, ZNF292, TYK2, STAU1, RSPH3, ETFB, DDX27, ADPRS, ZNF444, SAMD4B, RELT, POLDIP3,
ZNF180, TRIM44, TAF3, SMG8, PRPF40A, ARL6IP6, ZNF596, RPA2, NBEAL2, LRWD1, C2orf42, ALKBH4, ZBTB45, ADSS2, WHR1, SF3A3, PMPCB, NAGK, DXO, B3GALNT2, ZCWPW1, MEPCE, HACL1, FZD4, BTD,
ALDH9A1, PHC2, MYBPHL, ZNF473, ZNF331, ZNF300, ZMPSTE24, VRK3, MAPT, H2BC18, SNRPB, STARD10, RPL10A, RMND1, PMVK, METTL6, MARCHF2, EAF1, DCPH1, ZNF221, TIMM13, RBSN, H2AC19, H2AC18, FRA10AC1,
CBX4, SS18, NUP205, NELFA, CFAP69, ZNG1F, ZNF212, WDR62, THAP8, SEC22B, H4C12, CHCHD3, ZNF23, YTHDC1, IFT70A, TBC1D17, SNRPE, DGAT2, BBLN, AKT1S1, TTI2, PRRG2, PAFAH2, NOSIP, ZNF583,
ZNF497, SRD5A1, SIRT4, XTBD1, NDUFAF1, ARHGAP39, MCRS1, ARL8B, AARS2, MDM4, H4C3, FUCA2, ZNF443, TENT2, MTF1, MRPL21, MAD2L2, IGHMBP2, CREB3L2, COMMD8, CEP70, AXDND1, AAR2, ZNF687, INTS12,
GSTCD, GINS3, DDX46, KICS2, ZMYM1, PIGX, NDUFB2, CEP19, CCT8, SMG7, UFL1, UBE2Z, TRNAU1AP, MRPL16, PTCD1, PSMD4, NUF2, MIS18A, LSM2, JAGN1, H4C15, H4C14, CPSF4, USP35, RNF187,
MPV17, KCTD21, H1-2, WFDC3, NADK, DNTTIP1, DMPK, CPPED1, TMEM109, NOCT, TMEM259, AGBL3, SKIC2, RPL38, PYGO2, NELFE, LOC101928120, KDM8, IMMP2L, PDSS2, ZNF558, ZNF3, TIPRL, GRWD1, SLC27A4,
TSG101, MFN2, ZNF684, ZNF613, RUSF1, TSLIG1, RBBP4, FBXW8, TM9SF4, C2CD2, RIF1, PRPF38B
